# RING1 (ring finger protein 1) (part 4 of 9)

Organism: Homo sapiens
Source: GTRD 20.06
Method: at least one ChIP-seq meta-cluster of the factor in the promoter, -1000 to +100 bp from the transcription start site

Bound genes, continued:
ENSG00000237879, ENSG00000237882, ENSG00000237920, ENSG00000237922, ENSG00000237934, ENSG00000237945, ENSG00000237947, ENSG00000237953, ENSG00000237978, ENSG00000237980, ENSG00000238008, ENSG00000238018, ENSG00000238021, ENSG00000238029, ENSG00000238041, ENSG00000238045, ENSG00000238058, ENSG00000238061, ENSG00000238063, ENSG00000238085, ENSG00000238108, ENSG00000238138, ENSG00000238141, ENSG00000238164, ENSG00000238165,
ENSG00000238166, ENSG00000238220, ENSG00000238225, ENSG00000238249, ENSG00000238251, ENSG00000238254, ENSG00000238266, ENSG00000238278, ENSG00000238279, ENSG00000238286, ENSG00000238290, ENSG00000238755, ENSG00000238837, ENSG00000239254, ENSG00000239265, ENSG00000239323, ENSG00000239332, ENSG00000239408, ENSG00000239432, ENSG00000239443, ENSG00000239500, ENSG00000239510, ENSG00000239517, ENSG00000239523, ENSG00000239527,
ENSG00000239544, ENSG00000239559, ENSG00000239569, ENSG00000239600, ENSG00000239602, ENSG00000239614, ENSG00000239641, ENSG00000239684, ENSG00000239706, ENSG00000239736, ENSG00000239783, ENSG00000239793, ENSG00000239809, ENSG00000239831, ENSG00000239899, ENSG00000239911, ENSG00000239917, ENSG00000239941, ENSG00000239944, ENSG00000239969, ENSG00000239978, ENSG00000239985, ENSG00000240002, ENSG00000240006, ENSG00000240036,
ENSG00000240050, ENSG00000240052, ENSG00000240063, ENSG00000240122, ENSG00000240132, ENSG00000240180, ENSG00000240246, ENSG00000240338, ENSG00000240427, ENSG00000240429, ENSG00000240477, ENSG00000240489, ENSG00000240490, ENSG00000240513, ENSG00000240524, ENSG00000240535, ENSG00000240634, ENSG00000240652, ENSG00000240667, ENSG00000240695, ENSG00000240704, ENSG00000240777, ENSG00000240790, ENSG00000240813, ENSG00000240869,
ENSG00000240875, ENSG00000240919, ENSG00000240970, ENSG00000240992, ENSG00000241022, ENSG00000241095, ENSG00000241112, ENSG00000241146, ENSG00000241286, ENSG00000241318, ENSG00000241353, ENSG00000241416, ENSG00000241438, ENSG00000241456, ENSG00000241473, ENSG00000241556, ENSG00000241621, ENSG00000241640, ENSG00000241651, ENSG00000241661, ENSG00000241695, ENSG00000241721, ENSG00000241723, ENSG00000241738, ENSG00000241810,
ENSG00000241879, ENSG00000241889, ENSG00000241907, ENSG00000241946, ENSG00000241990, ENSG00000242073, ENSG00000242097, ENSG00000242142, ENSG00000242147, ENSG00000242150, ENSG00000242162, ENSG00000242198, ENSG00000242206, ENSG00000242242, ENSG00000242262, ENSG00000242272, ENSG00000242293, ENSG00000242337, ENSG00000242358, ENSG00000242366, ENSG00000242387, ENSG00000242507, ENSG00000242531, ENSG00000242588, ENSG00000242613,
ENSG00000242737, ENSG00000242741, ENSG00000242759, ENSG00000242771, ENSG00000242828, ENSG00000242908, ENSG00000242915, ENSG00000242960, ENSG00000242992, ENSG00000243007, ENSG00000243014, ENSG00000243023, ENSG00000243024, ENSG00000243038, ENSG00000243193, ENSG00000243225, ENSG00000243287, ENSG00000243304, ENSG00000243307, ENSG00000243349, ENSG00000243352, ENSG00000243368, ENSG00000243385, ENSG00000243403, ENSG00000243440,
ENSG00000243479, ENSG00000243491, ENSG00000243495, ENSG00000243518, ENSG00000243531, ENSG00000243538, ENSG00000243609, ENSG00000243620, ENSG00000243674, ENSG00000243680, ENSG00000243686, ENSG00000243730, ENSG00000243744, ENSG00000243766, ENSG00000243792, ENSG00000243930, ENSG00000243974, ENSG00000243995, ENSG00000244036, ENSG00000244039, ENSG00000244061, ENSG00000244086, ENSG00000244153, ENSG00000244159, ENSG00000244171,
ENSG00000244183, ENSG00000244193, ENSG00000244230, ENSG00000244239, ENSG00000244245, ENSG00000244247, ENSG00000244265, ENSG00000244313, ENSG00000244331, ENSG00000244381, ENSG00000244490, ENSG00000244513, ENSG00000244556, ENSG00000244560, ENSG00000244561, ENSG00000244573, ENSG00000244585, ENSG00000244627, ENSG00000244641, ENSG00000244642, ENSG00000244649, ENSG00000244653, ENSG00000244657, ENSG00000244676, ENSG00000244682,
ENSG00000244753, ENSG00000244879, ENSG00000245059, ENSG00000245112, ENSG00000245322, ENSG00000245330, ENSG00000245468, ENSG00000245526, ENSG00000245552, ENSG00000245662, ENSG00000245694, ENSG00000245750, ENSG00000245904, ENSG00000245910, ENSG00000245970, ENSG00000246095, ENSG00000246250, ENSG00000246263, ENSG00000246283, ENSG00000246323, ENSG00000246451, ENSG00000246575, ENSG00000246596, ENSG00000246877, ENSG00000246889,
ENSG00000246982, ENSG00000247049, ENSG00000247199, ENSG00000247311, ENSG00000247317, ENSG00000247324, ENSG00000247570, ENSG00000247699, ENSG00000247735, ENSG00000248050, ENSG00000248092, ENSG00000248101, ENSG00000248114, ENSG00000248120, ENSG00000248121, ENSG00000248155, ENSG00000248216, ENSG00000248222, ENSG00000248238, ENSG00000248275, ENSG00000248281, ENSG00000248283, ENSG00000248290, ENSG00000248334, ENSG00000248336,
ENSG00000248337, ENSG00000248340, ENSG00000248349, ENSG00000248374, ENSG00000248406, ENSG00000248415, ENSG00000248422, ENSG00000248423, ENSG00000248491, ENSG00000248532, ENSG00000248538, ENSG00000248564, ENSG00000248568, ENSG00000248569, ENSG00000248577, ENSG00000248587, ENSG00000248590, ENSG00000248621, ENSG00000248626, ENSG00000248651, ENSG00000248668, ENSG00000248682, ENSG00000248705, ENSG00000248717, ENSG00000248725,
ENSG00000248727, ENSG00000248780, ENSG00000248795, ENSG00000248821, ENSG00000248861, ENSG00000248873, ENSG00000248878, ENSG00000248895, ENSG00000248903, ENSG00000248909, ENSG00000248955, ENSG00000249006, ENSG00000249012, ENSG00000249014, ENSG00000249017, ENSG00000249068, ENSG00000249071, ENSG00000249079, ENSG00000249085, ENSG00000249112, ENSG00000249129, ENSG00000249140, ENSG00000249141, ENSG00000249149, ENSG00000249176,
ENSG00000249189, ENSG00000249206, ENSG00000249207, ENSG00000249209, ENSG00000249212, ENSG00000249215, ENSG00000249240, ENSG00000249245, ENSG00000249249, ENSG00000249255, ENSG00000249266, ENSG00000249271, ENSG00000249282, ENSG00000249283, ENSG00000249286, ENSG00000249287, ENSG00000249301, ENSG00000249307, ENSG00000249312, ENSG00000249319, ENSG00000249337, ENSG00000249345, ENSG00000249347, ENSG00000249353, ENSG00000249372,
ENSG00000249410, ENSG00000249412, ENSG00000249421, ENSG00000249453, ENSG00000249465, ENSG00000249485, ENSG00000249490, ENSG00000249494, ENSG00000249516, ENSG00000249520, ENSG00000249522, ENSG00000249540, ENSG00000249565, ENSG00000249572, ENSG00000249599, ENSG00000249650, ENSG00000249666, ENSG00000249669, ENSG00000249673, ENSG00000249679, ENSG00000249689, ENSG00000249738, ENSG00000249740, ENSG00000249743, ENSG00000249744,
ENSG00000249774, ENSG00000249779, ENSG00000249786, ENSG00000249799, ENSG00000249808, ENSG00000249819, ENSG00000249828, ENSG00000249830, ENSG00000249844, ENSG00000249852, ENSG00000249881, ENSG00000249898, ENSG00000249947, ENSG00000249973, ENSG00000249981, ENSG00000249986, ENSG00000249996, ENSG00000250030, ENSG00000250031, ENSG00000250038, ENSG00000250039, ENSG00000250049, ENSG00000250061, ENSG00000250080, ENSG00000250099,
ENSG00000250103, ENSG00000250105, ENSG00000250114, ENSG00000250115, ENSG00000250118, ENSG00000250159, ENSG00000250222, ENSG00000250243, ENSG00000250244, ENSG00000250247, ENSG00000250253, ENSG00000250256, ENSG00000250264, ENSG00000250282, ENSG00000250299, ENSG00000250316, ENSG00000250321, ENSG00000250329, ENSG00000250332, ENSG00000250339, ENSG00000250343, ENSG00000250359, ENSG00000250377, ENSG00000250391, ENSG00000250417,
ENSG00000250424, ENSG00000250432, ENSG00000250448, ENSG00000250455, ENSG00000250461, ENSG00000250474, ENSG00000250482, ENSG00000250496, ENSG00000250508, ENSG00000250517, ENSG00000250519, ENSG00000250522, ENSG00000250535, ENSG00000250538, ENSG00000250562, ENSG00000250568, ENSG00000250574, ENSG00000250587, ENSG00000250600, ENSG00000250613, ENSG00000250619, ENSG00000250634, ENSG00000250644, ENSG00000250666, ENSG00000250667,
ENSG00000250678, ENSG00000250684, ENSG00000250692, ENSG00000250705, ENSG00000250711, ENSG00000250715, ENSG00000250716, ENSG00000250731, ENSG00000250740, ENSG00000250753, ENSG00000250762, ENSG00000250770, ENSG00000250790, ENSG00000250816, ENSG00000250825, ENSG00000250848, ENSG00000250850, ENSG00000250853, ENSG00000250860, ENSG00000250885, ENSG00000250886, ENSG00000250900, ENSG00000250909, ENSG00000250914, ENSG00000250921,
ENSG00000250929, ENSG00000250938, ENSG00000250940, ENSG00000250962, ENSG00000250966, ENSG00000250973, ENSG00000250984, ENSG00000251015, ENSG00000251026, ENSG00000251032, ENSG00000251066, ENSG00000251078, ENSG00000251101, ENSG00000251107, ENSG00000251151, ENSG00000251161, ENSG00000251184, ENSG00000251186, ENSG00000251188, ENSG00000251193, ENSG00000251196, ENSG00000251204, ENSG00000251209, ENSG00000251215, ENSG00000251229,
ENSG00000251234, ENSG00000251271, ENSG00000251273, ENSG00000251284, ENSG00000251298, ENSG00000251301, ENSG00000251304, ENSG00000251317, ENSG00000251333, ENSG00000251348, ENSG00000251366, ENSG00000251396, ENSG00000251405, ENSG00000251435, ENSG00000251437, ENSG00000251439, ENSG00000251445, ENSG00000251450, ENSG00000251463, ENSG00000251467, ENSG00000251483, ENSG00000251485, ENSG00000251495, ENSG00000251518, ENSG00000251521,
ENSG00000251537, ENSG00000251539, ENSG00000251548, ENSG00000251550, ENSG00000251569, ENSG00000251583, ENSG00000251591, ENSG00000251593, ENSG00000251604, ENSG00000251605, ENSG00000251619, ENSG00000251627, ENSG00000251666, ENSG00000251670, ENSG00000251680, ENSG00000251735, ENSG00000251775, ENSG00000252045, ENSG00000252200, ENSG00000252211, ENSG00000252410, ENSG00000252473, ENSG00000252569, ENSG00000252690, ENSG00000252839,
ENSG00000252850, ENSG00000252870, ENSG00000252888, ENSG00000253047, ENSG00000253049, ENSG00000253079, ENSG00000253100, ENSG00000253125, ENSG00000253126, ENSG00000253173, ENSG00000253213, ENSG00000253228, ENSG00000253232, ENSG00000253234, ENSG00000253237, ENSG00000253258, ENSG00000253288, ENSG00000253299, ENSG00000253320, ENSG00000253326, ENSG00000253330, ENSG00000253346, ENSG00000253348, ENSG00000253364, ENSG00000253379,
ENSG00000253382, ENSG00000253384, ENSG00000253385, ENSG00000253390, ENSG00000253395, ENSG00000253396, ENSG00000253410, ENSG00000253415, ENSG00000253421, ENSG00000253438, ENSG00000253439, ENSG00000253445, ENSG00000253454, ENSG00000253455, ENSG00000253477, ENSG00000253481, ENSG00000253512, ENSG00000253536, ENSG00000253541, ENSG00000253549, ENSG00000253552, ENSG00000253560, ENSG00000253563, ENSG00000253567, ENSG00000253570,
ENSG00000253582, ENSG00000253590, ENSG00000253603, ENSG00000253606, ENSG00000253618, ENSG00000253633, ENSG00000253639, ENSG00000253653, ENSG00000253666, ENSG00000253669, ENSG00000253676, ENSG00000253683, ENSG00000253691, ENSG00000253695, ENSG00000253720, ENSG00000253755, ENSG00000253760, ENSG00000253784, ENSG00000253785, ENSG00000253798, ENSG00000253810, ENSG00000253840, ENSG00000253865, ENSG00000253866, ENSG00000253885,
ENSG00000253889, ENSG00000253893, ENSG00000253894, ENSG00000253897, ENSG00000253907, ENSG00000253908, ENSG00000253912, ENSG00000253917, ENSG00000253919, ENSG00000253945, ENSG00000253954, ENSG00000253959, ENSG00000253961, ENSG00000253963, ENSG00000253966, ENSG00000253978, ENSG00000253980, ENSG00000253981, ENSG00000254002, ENSG00000254010, ENSG00000254042, ENSG00000254064, ENSG00000254065, ENSG00000254067, ENSG00000254103,
ENSG00000254105, ENSG00000254114, ENSG00000254124, ENSG00000254140, ENSG00000254151, ENSG00000254182, ENSG00000254183, ENSG00000254197, ENSG00000254198, ENSG00000254199, ENSG00000254215, ENSG00000254223, ENSG00000254225, ENSG00000254244, ENSG00000254265, ENSG00000254273, ENSG00000254279, ENSG00000254286, ENSG00000254294, ENSG00000254308, ENSG00000254310, ENSG00000254314, ENSG00000254333, ENSG00000254348, ENSG00000254363,
ENSG00000254388, ENSG00000254406, ENSG00000254427, ENSG00000254441, ENSG00000254447, ENSG00000254449, ENSG00000254453, ENSG00000254454, ENSG00000254455, ENSG00000254481, ENSG00000254483, ENSG00000254487, ENSG00000254496, ENSG00000254502, ENSG00000254553, ENSG00000254554, ENSG00000254569, ENSG00000254572, ENSG00000254590, ENSG00000254593, ENSG00000254610, ENSG00000254618, ENSG00000254633, ENSG00000254635, ENSG00000254670,
ENSG00000254673, ENSG00000254678, ENSG00000254680, ENSG00000254702, ENSG00000254706, ENSG00000254719, ENSG00000254722, ENSG00000254727, ENSG00000254732, ENSG00000254733, ENSG00000254755, ENSG00000254779, ENSG00000254780, ENSG00000254789, ENSG00000254791, ENSG00000254798, ENSG00000254811, ENSG00000254812, ENSG00000254843, ENSG00000254854, ENSG00000254855, ENSG00000254887, ENSG00000254893, ENSG00000254909, ENSG00000254917,
ENSG00000254929, ENSG00000254935, ENSG00000254944, ENSG00000254949, ENSG00000254966, ENSG00000254973, ENSG00000254979, ENSG00000254984, ENSG00000254992, ENSG00000255073, ENSG00000255074, ENSG00000255093, ENSG00000255104, ENSG00000255110, ENSG00000255115, ENSG00000255121, ENSG00000255122, ENSG00000255136, ENSG00000255138, ENSG00000255139, ENSG00000255144, ENSG00000255145, ENSG00000255234, ENSG00000255236, ENSG00000255239,
ENSG00000255254, ENSG00000255257, ENSG00000255270, ENSG00000255292, ENSG00000255318, ENSG00000255326, ENSG00000255342, ENSG00000255354, ENSG00000255369, ENSG00000255432, ENSG00000255439, ENSG00000255441, ENSG00000255444, ENSG00000255465, ENSG00000255497, ENSG00000255507, ENSG00000255508, ENSG00000255515, ENSG00000255519, ENSG00000255522, ENSG00000255533, ENSG00000255541, ENSG00000255552, ENSG00000255581, ENSG00000255627,
ENSG00000255642, ENSG00000255663, ENSG00000255669, ENSG00000255679, ENSG00000255703, ENSG00000255710, ENSG00000255725, ENSG00000255726, ENSG00000255734, ENSG00000255780, ENSG00000255807, ENSG00000255823, ENSG00000255835, ENSG00000255838, ENSG00000255864, ENSG00000255872, ENSG00000255883, ENSG00000255900, ENSG00000255910, ENSG00000255916, ENSG00000255921, ENSG00000255966, ENSG00000255968, ENSG00000255992, ENSG00000256004,
ENSG00000256007, ENSG00000256028, ENSG00000256030, ENSG00000256035, ENSG00000256073, ENSG00000256081, ENSG00000256108, ENSG00000256159, ENSG00000256164, ENSG00000256167, ENSG00000256171, ENSG00000256176, ENSG00000256189, ENSG00000256248, ENSG00000256343, ENSG00000256350, ENSG00000256371, ENSG00000256377, ENSG00000256385, ENSG00000256407, ENSG00000256420, ENSG00000256448, ENSG00000256450, ENSG00000256464, ENSG00000256518,
ENSG00000256540, ENSG00000256557, ENSG00000256566, ENSG00000256591, ENSG00000256594, ENSG00000256615, ENSG00000256646, ENSG00000256672, ENSG00000256720, ENSG00000256725, ENSG00000256742, ENSG00000256748, ENSG00000256763, ENSG00000256779, ENSG00000256803, ENSG00000256804, ENSG00000256825, ENSG00000256827, ENSG00000256844, ENSG00000256851, ENSG00000256852, ENSG00000256861, ENSG00000256898, ENSG00000256913, ENSG00000256917,
ENSG00000256937, ENSG00000256943, ENSG00000256950, ENSG00000256963, ENSG00000256969, ENSG00000256984, ENSG00000257048, ENSG00000257052, ENSG00000257060, ENSG00000257078, ENSG00000257087, ENSG00000257119, ENSG00000257126, ENSG00000257129, ENSG00000257135, ENSG00000257155, ENSG00000257169, ENSG00000257199, ENSG00000257221, ENSG00000257252, ENSG00000257275, ENSG00000257288, ENSG00000257296, ENSG00000257302, ENSG00000257303,
ENSG00000257327, ENSG00000257331, ENSG00000257341, ENSG00000257360, ENSG00000257384, ENSG00000257405, ENSG00000257433, ENSG00000257476, ENSG00000257488, ENSG00000257489, ENSG00000257512, ENSG00000257513, ENSG00000257520, ENSG00000257539, ENSG00000257545, ENSG00000257564, ENSG00000257576, ENSG00000257582, ENSG00000257599, ENSG00000257611, ENSG00000257624, ENSG00000257643, ENSG00000257668, ENSG00000257674, ENSG00000257681,
ENSG00000257687, ENSG00000257718, ENSG00000257723, ENSG00000257767, ENSG00000257800, ENSG00000257802, ENSG00000257808, ENSG00000257818, ENSG00000257820, ENSG00000257830, ENSG00000257839, ENSG00000257847, ENSG00000257865, ENSG00000257878, ENSG00000257883, ENSG00000257885, ENSG00000257896, ENSG00000257906, ENSG00000257921, ENSG00000257935, ENSG00000257941, ENSG00000257951, ENSG00000257953, ENSG00000257954, ENSG00000257985,
ENSG00000257989, ENSG00000258010, ENSG00000258012, ENSG00000258017, ENSG00000258033, ENSG00000258036, ENSG00000258038, ENSG00000258048, ENSG00000258072, ENSG00000258074, ENSG00000258077, ENSG00000258082, ENSG00000258090, ENSG00000258107, ENSG00000258114, ENSG00000258120, ENSG00000258125, ENSG00000258128, ENSG00000258153, ENSG00000258168, ENSG00000258186, ENSG00000258225, ENSG00000258230, ENSG00000258251, ENSG00000258253,
ENSG00000258256, ENSG00000258284, ENSG00000258285, ENSG00000258288, ENSG00000258290, ENSG00000258300, ENSG00000258311, ENSG00000258325, ENSG00000258332, ENSG00000258352, ENSG00000258357, ENSG00000258373, ENSG00000258376, ENSG00000258380, ENSG00000258384, ENSG00000258399, ENSG00000258401, ENSG00000258402, ENSG00000258404, ENSG00000258411, ENSG00000258425, ENSG00000258427, ENSG00000258445, ENSG00000258446, ENSG00000258452,
ENSG00000258457, ENSG00000258462, ENSG00000258463, ENSG00000258465, ENSG00000258467, ENSG00000258469, ENSG00000258474, ENSG00000258477, ENSG00000258485, ENSG00000258491, ENSG00000258493, ENSG00000258500, ENSG00000258503, ENSG00000258504, ENSG00000258509, ENSG00000258513, ENSG00000258524, ENSG00000258527, ENSG00000258529, ENSG00000258531, ENSG00000258535, ENSG00000258537, ENSG00000258538, ENSG00000258539, ENSG00000258544,
ENSG00000258552, ENSG00000258560, ENSG00000258566, ENSG00000258568, ENSG00000258569, ENSG00000258570, ENSG00000258578, ENSG00000258582, ENSG00000258591, ENSG00000258592, ENSG00000258595, ENSG00000258599, ENSG00000258605, ENSG00000258608, ENSG00000258615, ENSG00000258623, ENSG00000258628, ENSG00000258633, ENSG00000258648, ENSG00000258653, ENSG00000258655, ENSG00000258656, ENSG00000258658, ENSG00000258665, ENSG00000258671,
ENSG00000258675, ENSG00000258677, ENSG00000258679, ENSG00000258685, ENSG00000258690, ENSG00000258692, ENSG00000258694, ENSG00000258704, ENSG00000258711, ENSG00000258732, ENSG00000258734, ENSG00000258741, ENSG00000258743, ENSG00000258748, ENSG00000258754, ENSG00000258759, ENSG00000258777, ENSG00000258785, ENSG00000258788, ENSG00000258790, ENSG00000258793, ENSG00000258802, ENSG00000258805, ENSG00000258809, ENSG00000258813,
ENSG00000258815, ENSG00000258863, ENSG00000258870, ENSG00000258881, ENSG00000258886, ENSG00000258895, ENSG00000258900, ENSG00000258917, ENSG00000258924, ENSG00000258934, ENSG00000258948, ENSG00000258956, ENSG00000258957, ENSG00000258959, ENSG00000258967, ENSG00000258968, ENSG00000258971, ENSG00000258981, ENSG00000258982, ENSG00000258989, ENSG00000258990, ENSG00000258993, ENSG00000258999, ENSG00000259003, ENSG00000259010,
ENSG00000259020, ENSG00000259022, ENSG00000259032, ENSG00000259050, ENSG00000259053, ENSG00000259060, ENSG00000259066, ENSG00000259080, ENSG00000259086, ENSG00000259100, ENSG00000259109, ENSG00000259115, ENSG00000259117, ENSG00000259121, ENSG00000259130, ENSG00000259132, ENSG00000259137, ENSG00000259140, ENSG00000259144, ENSG00000259155, ENSG00000259157, ENSG00000259161, ENSG00000259164, ENSG00000259171, ENSG00000259192,
ENSG00000259195, ENSG00000259205, ENSG00000259215, ENSG00000259217, ENSG00000259228, ENSG00000259231, ENSG00000259232, ENSG00000259235, ENSG00000259236, ENSG00000259244, ENSG00000259246, ENSG00000259251, ENSG00000259258, ENSG00000259275, ENSG00000259280, ENSG00000259286, ENSG00000259296, ENSG00000259304, ENSG00000259308, ENSG00000259316, ENSG00000259317, ENSG00000259318, ENSG00000259319, ENSG00000259338, ENSG00000259346,
ENSG00000259347, ENSG00000259349, ENSG00000259353, ENSG00000259354, ENSG00000259357, ENSG00000259370, ENSG00000259375, ENSG00000259397, ENSG00000259404, ENSG00000259405, ENSG00000259409, ENSG00000259413, ENSG00000259424, ENSG00000259425, ENSG00000259430, ENSG00000259433, ENSG00000259434, ENSG00000259452, ENSG00000259461, ENSG00000259467, ENSG00000259475, ENSG00000259489, ENSG00000259493, ENSG00000259505, ENSG00000259521,
ENSG00000259522, ENSG00000259531, ENSG00000259533, ENSG00000259555, ENSG00000259556, ENSG00000259557, ENSG00000259564, ENSG00000259569, ENSG00000259570, ENSG00000259577, ENSG00000259579, ENSG00000259580, ENSG00000259586, ENSG00000259595, ENSG00000259609, ENSG00000259630, ENSG00000259632, ENSG00000259641, ENSG00000259642, ENSG00000259652, ENSG00000259657, ENSG00000259675, ENSG00000259677, ENSG00000259678, ENSG00000259685,
ENSG00000259687, ENSG00000259691, ENSG00000259692, ENSG00000259695, ENSG00000259700, ENSG00000259703, ENSG00000259707, ENSG00000259709, ENSG00000259712, ENSG00000259720, ENSG00000259722, ENSG00000259725, ENSG00000259734, ENSG00000259738, ENSG00000259742, ENSG00000259747, ENSG00000259750, ENSG00000259753, ENSG00000259781, ENSG00000259786, ENSG00000259788, ENSG00000259799, ENSG00000259826, ENSG00000259827, ENSG00000259838,
ENSG00000259843, ENSG00000259848, ENSG00000259854, ENSG00000259863, ENSG00000259864, ENSG00000259867, ENSG00000259898, ENSG00000259900, ENSG00000259910, ENSG00000259917, ENSG00000259924, ENSG00000259929, ENSG00000259943, ENSG00000259983, ENSG00000259987, ENSG00000259992, ENSG00000259996, ENSG00000260000, ENSG00000260007, ENSG00000260014, ENSG00000260018, ENSG00000260036, ENSG00000260037, ENSG00000260057, ENSG00000260082,
ENSG00000260093, ENSG00000260101, ENSG00000260103, ENSG00000260123, ENSG00000260148, ENSG00000260156, ENSG00000260159, ENSG00000260170, ENSG00000260173, ENSG00000260184, ENSG00000260213, ENSG00000260233, ENSG00000260235, ENSG00000260240, ENSG00000260249, ENSG00000260275, ENSG00000260281, ENSG00000260282, ENSG00000260302, ENSG00000260317, ENSG00000260341, ENSG00000260342, ENSG00000260345, ENSG00000260347, ENSG00000260350,
ENSG00000260352, ENSG00000260357, ENSG00000260371, ENSG00000260382, ENSG00000260403, ENSG00000260404, ENSG00000260410, ENSG00000260411, ENSG00000260420, ENSG00000260430, ENSG00000260469, ENSG00000260490, ENSG00000260493, ENSG00000260519, ENSG00000260521, ENSG00000260526, ENSG00000260537, ENSG00000260571, ENSG00000260572, ENSG00000260576, ENSG00000260584, ENSG00000260602, ENSG00000260622, ENSG00000260641, ENSG00000260657,
ENSG00000260658, ENSG00000260664, ENSG00000260668, ENSG00000260680, ENSG00000260682, ENSG00000260714, ENSG00000260729, ENSG00000260735, ENSG00000260742, ENSG00000260766, ENSG00000260774, ENSG00000260778, ENSG00000260795, ENSG00000260812, ENSG00000260818, ENSG00000260836, ENSG00000260837, ENSG00000260861, ENSG00000260870, ENSG00000260892, ENSG00000260899, ENSG00000260905, ENSG00000260908, ENSG00000260914, ENSG00000260924,
ENSG00000260927, ENSG00000260990, ENSG00000260992, ENSG00000261002, ENSG00000261017, ENSG00000261054, ENSG00000261056, ENSG00000261071, ENSG00000261072, ENSG00000261080, ENSG00000261084, ENSG00000261094, ENSG00000261130, ENSG00000261202, ENSG00000261215, ENSG00000261227, ENSG00000261259, ENSG00000261299, ENSG00000261303, ENSG00000261333, ENSG00000261356, ENSG00000261369, ENSG00000261395, ENSG00000261416, ENSG00000261420,
ENSG00000261423, ENSG00000261431, ENSG00000261437, ENSG00000261439, ENSG00000261458, ENSG00000261471, ENSG00000261472, ENSG00000261485, ENSG00000261514, ENSG00000261548, ENSG00000261549, ENSG00000261553, ENSG00000261575, ENSG00000261580, ENSG00000261595, ENSG00000261604, ENSG00000261611, ENSG00000261612, ENSG00000261620, ENSG00000261635, ENSG00000261647, ENSG00000261691, ENSG00000261702, ENSG00000261776, ENSG00000261804,
ENSG00000261832, ENSG00000261864, ENSG00000261868, ENSG00000261884, ENSG00000261886, ENSG00000261965, ENSG00000262001, ENSG00000262031, ENSG00000262099, ENSG00000262133, ENSG00000262140, ENSG00000262262, ENSG00000262271, ENSG00000262304, ENSG00000262333, ENSG00000262400, ENSG00000262402, ENSG00000262470, ENSG00000262471, ENSG00000262481, ENSG00000262518, ENSG00000262526, ENSG00000262560, ENSG00000262583, ENSG00000262587,
ENSG00000262633, ENSG00000262651, ENSG00000262692, ENSG00000262708, ENSG00000262728, ENSG00000262810, ENSG00000262818, ENSG00000262855, ENSG00000262879, ENSG00000262950, ENSG00000262961, ENSG00000263020, ENSG00000263063, ENSG00000263096, ENSG00000263125, ENSG00000263154, ENSG00000263212, ENSG00000263219, ENSG00000263293, ENSG00000263300, ENSG00000263311, ENSG00000263326, ENSG00000263366, ENSG00000263370, ENSG00000263405,
ENSG00000263433, ENSG00000263460, ENSG00000263505, ENSG00000263551, ENSG00000263606, ENSG00000263627, ENSG00000263682, ENSG00000263748, ENSG00000263809, ENSG00000263829, ENSG00000263862, ENSG00000263870, ENSG00000263884, ENSG00000263917, ENSG00000263963, ENSG00000264000, ENSG00000264029, ENSG00000264031, ENSG00000264040, ENSG00000264058, ENSG00000264066, ENSG00000264070, ENSG00000264093, ENSG00000264116, ENSG00000264148,
ENSG00000264179, ENSG00000264186, ENSG00000264187, ENSG00000264189, ENSG00000264193, ENSG00000264245, ENSG00000264281, ENSG00000264300, ENSG00000264324, ENSG00000264340, ENSG00000264341, ENSG00000264345, ENSG00000264373, ENSG00000264404, ENSG00000264431, ENSG00000264458, ENSG00000264488, ENSG00000264538, ENSG00000264570, ENSG00000264575, ENSG00000264589, ENSG00000264630, ENSG00000264663, ENSG00000264668, ENSG00000264714,
ENSG00000264845, ENSG00000264860, ENSG00000264874, ENSG00000264881, ENSG00000264907, ENSG00000264914, ENSG00000264920, ENSG00000264943, ENSG00000264970, ENSG00000265008, ENSG00000265015, ENSG00000265028, ENSG00000265061, ENSG00000265099, ENSG00000265126, ENSG00000265136, ENSG00000265168, ENSG00000265179, ENSG00000265257, ENSG00000265262, ENSG00000265303, ENSG00000265313, ENSG00000265342, ENSG00000265421, ENSG00000265428,
ENSG00000265453, ENSG00000265460, ENSG00000265469, ENSG00000265545, ENSG00000265574, ENSG00000265614, ENSG00000265794, ENSG00000265798, ENSG00000265818, ENSG00000265883, ENSG00000265888, ENSG00000265934, ENSG00000266009, ENSG00000266013, ENSG00000266036, ENSG00000266050, ENSG00000266149, ENSG00000266155, ENSG00000266179, ENSG00000266184, ENSG00000266202, ENSG00000266227, ENSG00000266283, ENSG00000266288, ENSG00000266296,
ENSG00000266312, ENSG00000266364, ENSG00000266373, ENSG00000266397, ENSG00000266441, ENSG00000266445, ENSG00000266486, ENSG00000266535, ENSG00000266537, ENSG00000266561, ENSG00000266575, ENSG00000266604, ENSG00000266648, ENSG00000266673, ENSG00000266707, ENSG00000266786, ENSG00000266824, ENSG00000266844, ENSG00000266865, ENSG00000266885, ENSG00000266899, ENSG00000266904, ENSG00000266920, ENSG00000266929, ENSG00000266946
